Organism: Homo sapiens
Source: Probes & Drugs

Targets (9):
- ADORA1 (adenosine A1 receptor): cellular pActivity 7.02
- ADORA2A (adenosine A2a receptor): biochemical pActivity 7.89
- AMPC: biochemical pActivity 5.3
- KDM4E (lysine demethylase 4E): biochemical pActivity 4.45
- KMT2A (lysine methyltransferase 2A): biochemical pActivity 4.9
- MEN1 (menin 1): biochemical pActivity 4.9
- NPSR1 (neuropeptide S receptor 1): biochemical pActivity 4.6
- RORC (RAR related orphan receptor C): biochemical pActivity 4.45
- RXFP1 (relaxin family peptide receptor 1): biochemical pActivity 4.4

Compound: PD218150
